GO term: 3-sulfino-L-alanine: proton, glutamate antiporter activity
Species: Gallus gallus
Database: Gene Ontology annotations
Description: Enables the transfer of a solute or solutes from one side of a membrane to the other according to the reaction: 3-sulfino-L-alanine (cysteinesulfinate) (out) + H+(in) + L-glutamate(in) = 3-sulfino-L-alanine(in) + H+(out) + L-glutamate(out).
Identifier: GO:0000514
Parent terms: is a sulfur amino acid transmembrane transporter activity; is a dicarboxylic acid transmembrane transporter activity; is a proton transmembrane transporter activity; is a neutral L-amino acid transmembrane transporter activity; is a modified amino acid transmembrane transporter activity; is a amino acid:monoatomic cation antiporter activity
Aspect: molecular function
Evidence codes: IEA electronic annotation

Genes annotated directly (1):
- SLC25A12 (solute carrier family 25 member 12): enables, IEA
